Gene set: leishmaniasis
Species: Homo sapiens
Database: Harmonizome dataset DISEASES Text-mining Gene-Disease Association Evidence Scores
Description: Leishmaniasis is a disease caused by protozoan parasites that belong to the genus Leishmania and is transmitted by the bite of certain species of sand fly (subfamily Phlebotominae). (Experimental Factor Ontology, EFO_0005044)
Set type: disease
Association: gene-disease associations from automated text-mining of biomedical literature
Measurement: association by text-mining

Genes (371):
CD4, PKD2L1, KRT39, PGD, LONP1, IL10, IL4, NELFCD, TNF, MON2, RACK1, ERMARD, NOS2, GPI, FOXP3, IFNG, SLC11A1, LMLN, SRM, IL2, APOE, TGFB1, TLR2, ARG1, CD40,
MICAL2, TLR9, FDFT1, TSPO, ALB, EZR, CD79A, ADSL, LHCGR, NUTF2, FAM120B, PHF10, DECR1, TLR4, MGAT4C, G6PD, CD86, ODC1, DHFR, HAMP, GSX1, CXCL10, CSF2, CCL3, CCL4,
GSR, CCL2, CCR7, TCHH, CTLA4, STAT4, ANXA5, IL1A, CCL5, ENTPD2, UBA5, ATP6V0B, IRF1, IL1B, PSMB1, IFIT5, LRRC25, CD80, MGAM, CCR5, FASLG, TNP1, CTSL, GZMB, LTA,
RRAGC, PCBP4, HLA-B, LAP3, UFC1, GZMA, DYNC1LI1, DNAH8, IDH2, TBX21, MAF1, CD69, WDR83, FABP9, IL13, GSX2, COX6CP4, DBT, NID1, IL4I1, GALP, PEPD, SERPINH1, IFNGR1, MAPK4,
FCER2, GTF3C1, CD68, ATP5MC3, ICAM1, PRF1, MBL2, ITGAM, ALPG, ALPP, ALPL, ATP5MC1, ENTPD8, MRC1, SLC2A4RG, TIMELESS, UFM1, CD276, MYD88, IL6, TLR7, AMD1, CXCR3, IL2RA, CD1D,
TNFRSF18, CAT, ENTPD3, TOP1, SIRT2, RPS3A, CCL21, CD40LG, S100A9, GAPDH, STAT1, CAPN7, RNASEH1, ATP5MC2, TST, PCDHGA10, CD209, CRP, DDX24, CXCL2, NT5C, SARS1, ZNF347, CCL8, LTB,
CXCL9, CTSB, DOHH, GPD1, CCL17, ATP6V0C, CCL7, CXCL3, LMTK3, CD19, FBXO17, PTPN1, GOT2, RELB, BPGM, RPL14, NUDC, PGAM2, PTS, TREH, LMTK2, MARS1, RHOQ, STAT6, RPS6KA5,
PDXK, IRF2, RICTOR, HSP90AA1, AHSA1, CCL16, ABCB6, RARS2, CYLD, IL5, STAB2, EIF4G1, TNFRSF4, IFNA1, FLII, CCL1, DSG1, LAMP2, PGAM1, TLR3, BOC, UQCRFS1, CPB2, ACP3, CCR2,
LTBR, CCL24, RPIA, LGALS3, DUSP6, CCR3, ZMYM2, TNFSF10, C1S, ZNF79, SLC27A2, MAPK1, ARHGEF19, MDH1, CXCR2, MMP9, ABCG4, REL, PROP1, MID2, LYZ, GOT1, MATK, SIRT5, BDKRB2,
LECT2, DHODH, ITGAE, IL4R, EML1, CD83, THY1, PIKFYVE, CSN2, F2, CD48, ATP2A3, CXCR4, NT5E, MAP3K8, KCNAB2, CCR6, GLB1, IL27RA, AKTIP, EBI3, IL3, ITGA2, RPSA, GNPDA1,
CTRL, CLEC4M, SERPINA5, IFNAR2, ITGAL, CSN1S1, TNFSF4, DDX19B, CCL19, NPS, ITGA4, SOCS1, ADA, PTPN12, DDX47, XDH, PTPRD, FN1, IDH1, WDHD1, PITX1, PTPN11, CD5, PNP, ZBTB17,
TF, LIM2, ASIC2, TYMS, PEX14, IL7R, SRI, TMPRSS13, C1R, PTMS, PGLYRP1, TAS1R1, TMBIM6, ACAP3, ENTPD1, RBP2, CCL11, GZMM, UCN2, SLC29A3, ICAM3, VIP, CD244, ATP6V0A1, ESPN,
FCN2, SERPINA4, IREB2, SERPINB8, ABCE1, STIP1, IL27, VIL1, CD28, CXCR1, PRKCZ, CD1B, B4GALT6, MT2A, SPAG7, TNFSF14, SKP1, AKR1A1, HSPA1L, PPA1, PIK3CD, KRT84, SLC26A4, CFAP74, THEM5,
RAG1, ALYREF, TBP, HDAC11, LPO, TMPO, SNORA29, AURKAIP1, SLC17A5, STX11, SRGN, IL2RB, GPANK1, CCR1, LMAN1, YES1, AQP2, C1QA, KRT4, GPT, FOXP2, TIA1, DFFB, IL18, RORC,
MAZ, NOL3, AKR7A2, ASNS, NPY, TAC1, HLA-G, LY75, UPRT, PDPN, UNC13D, MAP3K20, ACOT7, ABO, CCL4L2, KLHL27, CCL26, PIDD1, CCL4L1, SHC4, LPA
